Organism: Rattus norvegicus
Source: Rat Genome Database Pathway Ontology annotations
Evidence codes: ISO sequence orthology

Genes annotated directly: ISO from SMPDB (5):
- Aars1 (alanyl-tRNA synthetase 1)
- Aars2 (alanyl-tRNA synthetase 2, mitochondrial)
- Agxt (alanine--glyoxylate aminotransferase)
- Gpt (glutamic--pyruvic transaminase)
- Pc (pyruvate carboxylase)

Pathway: primary hyperoxaluria type 1 pathway
Hyperoxaluria results from alteration in the glyoxylate metabolic pathway. Type 1 is due to mutations in the alanine-glyoxylate aminotransferase (AGXT) enzyme.
Identifier: PW:0001782
Synonyms: primary hyperoxaluria type 1 disease pathway
Parent terms: is a primary hyperoxaluria pathway
